GO0060348 bone development
Mus musculus, miEAA, miRWalk GO mature

microRNAs (22):
- mmu-miR-29b-3p
- mmu-miR-17-5p
- mmu-miR-20a-5p
- mmu-miR-27b-3p
- mmu-miR-106b-5p
- mmu-miR-136-5p
- mmu-miR-297a-5p
- mmu-miR-24-3p
- mmu-miR-124-3p
- mmu-miR-26a-5p
- mmu-miR-34c-5p
- mmu-miR-181a-5p
- mmu-miR-15a-5p
- mmu-miR-758-3p
- mmu-miR-340-5p
- mmu-miR-19b-3p
- mmu-miR-223-3p
- mmu-miR-301b-3p
- mmu-miR-199a-3p
- mmu-miR-135a-5p
- mmu-miR-23b-3p
- mmu-miR-29a-3p
